Set: icosanoid secretion
Species: Homo sapiens
Database: Harmonizome dataset GO Biological Process Annotations 2025
Description: The controlled release of icosanoids, any of a group of C20 polyunsaturated fatty acids from a cell or a tissue. (Gene Ontology, GO_0032309)
Link: http://amigo.geneontology.org/amigo/term/GO:0032309
Set type: biological process
Association: gene-biological process associations from curated gene annotations
Measurement: association by literature curation

Genes (11):
ABCC4, ACE, BDKRB2, DRD2, DRD3, DRD4, LEP, NANOS2, NMUR2, PLA2G1B, PNPLA8
